# ATPase-coupled transmembrane transporter activity

Organism: Caenorhabditis elegans
Source: Gene Ontology annotations
Aspect: molecular function
Evidence codes: IBA biological aspect of ancestor; IEA electronic annotation; NAS non-traceable author statement

Primary active transporter of a solute across a membrane, via the reaction: ATP + H2O = ADP + phosphate, to directly drive the transport of a substance across a membrane. The transport protein may be transiently phosphorylated (P-type transporters), or not (ABC-type transporters and other families of transporters). Primary active transport occurs up the solute's concentration gradient and is driven by a primary energy source.

Genes annotated directly (4):
- ced-7 (ABC transporter ced-7;ABC transporter domain-containing protein): enables, NAS PMID:9635425; IBA
- mrp-6 (Multidrug resistance-associated protein lethal(2)03659): enables, IEA
- pmp-1 (ABC transporter domain-containing protein): enables, IEA; IBA
- pmp-2 (Peroxisomal Membrane Protein related): enables, IEA; IBA

Genes annotated directly: enables, IBA (40):
pgp-12, pgp-7, pgp-3, haf-7, pgp-5, pgp-9, haf-3, wht-8, pgp-8, wht-3, haf-8, pgp-1, abt-5, pgp-2, wht-6, wht-7, haf-9, wht-5, pgp-10, pgp-13, abch-1, abcx-1, pgp-6, abt-4, abt-2,
wht-4, pmp-4, haf-6, haf-1, wht-2, pgp-4, abt-1, pmp-3, pgp-14, pgp-11, haf-2, abtm-1, wht-1, haf-4, pmp-5

Further genes annotated to more specific terms (40):
- vha-13 (V-type proton ATPase catalytic subunit A)
- vha-1 (V-type proton ATPase 16 kDa proteolipid subunit c 1)
- mca-2 (Calcium-transporting ATPase)
- vha-2 (V-type proton ATPase 16 kDa proteolipid subunit c 3)
- vha-5 (V-type proton ATPase 116 kDa subunit a 2)
- vha-12 (V-type proton ATPase subunit B 1)
- vha-16 (V-type proton ATPase subunit)
- catp-6 (Cation-transporting ATPase 13A3;Cation-transporting P-type ATPase N-terminal domain-containing protein;putative cation-transporting ATPase catp-6)
- pmr-1 (Calcium-transporting ATPase)
- mrp-7 (Multidrug resistance protein mrp-7)
- vha-17 (V-type proton ATPase subunit e)
- eat-6 (Sodium/potassium-transporting ATPase subunit alpha)
- mrp-8 (Multidrug resistance-associated protein 1)
- D1007.15 (Cation-transporting P-type ATPase C-terminal domain-containing protein;Cation_ATPase_C domain-containing protein)
- mrp-3 (ABC transmembrane type-1 domain-containing protein)
- unc-32 (V-type proton ATPase 116 kDa subunit a 1)
- sca-1 (Calcium-transporting ATPase)
- spe-5 (V-type proton ATPase subunit B 2)
- vha-18 (putative V-type proton ATPase subunit H 1)
- vha-7 (V-type proton ATPase 116 kDa subunit a 4)
- vha-8 (V-type proton ATPase subunit E)
- vha-10 (putative V-type proton ATPase subunit G)
- vha-9 (putative V-type proton ATPase subunit F)
- vha-15 (putative V-type proton ATPase subunit H 2)
- vha-11 (V-type proton ATPase subunit C)
- mca-3 (Calcium-transporting ATPase)
- mca-1 (Plasma membrane calcium-transporting ATPase mca-1)
- vha-6 (V-type proton ATPase 116 kDa subunit a 3)
- mrp-1 (ABC-type glutathione-S-conjugate transporter)
- catp-7 (Cation-transporting ATPase)
- hmt-1 (Heavy metal tolerance factor 1)
- vha-14 (V-type proton ATPase subunit D)
- mrp-5 (Multidrug resistance-associated protein 5)
- catp-4 (Sodium/potassium-transporting ATPase subunit alpha)
- mrp-2 (ABC-type glutathione-S-conjugate transporter)
- mrp-4 (Multidrug resistance-associated protein 1)
- cft-1 (Cystic Fibrosis Transmembrane conductance regulator homolog)
- catp-8 (putative manganese-transporting ATPase catp-8)
- sec-61.G (Protein transport protein Sec61 subunit gamma)
- catp-5 (Cation-transporting ATPase;Cation-transporting ATPase catp-5)

Identifier: GO:0042626
Synonyms: ATP-coupled transmembrane transporter activity; ATP-dependent transmembrane transporter activity; ATPase activity, coupled to transmembrane movement of substances
Parent terms: is a primary active transmembrane transporter activity; is a ATP-dependent activity
Child terms with annotated genes: protein-transporting ATPase activity (1); ATPase-coupled monoatomic cation transmembrane transporter activity (29); ATPase-coupled ion transmembrane transporter activity (18); P-type transmembrane transporter activity (13); ABC-type transporter activity (51)
